# leukotriene-C(4) hydrolase activity

Organism: Bos taurus
Source: Gene Ontology annotations
Aspect: molecular function
Evidence codes: IEA electronic annotation

Catalysis of the reaction leukotriene C(4) + H2O= leukotriene D(4) + L-glutamate.

Genes annotated directly (1):
- GGT5 (gamma-glutamyltransferase 5): enables, IEA

Identifier: GO:0002951
Parent terms: is a omega peptidase activity
